# response to steroid hormone

Organism: Caenorhabditis elegans
Source: Gene Ontology annotations
Aspect: biological process
Evidence codes: IBA biological aspect of ancestor

Any process that results in a change in state or activity of a cell or an organism (in terms of movement, secretion, enzyme production, gene expression, etc.) as a result of a steroid hormone stimulus.

Genes annotated directly (1):
- jun-1 (BZIP domain-containing protein;Transcription factor jun-1): involved in, IBA

Further genes annotated to more specific terms (2):
nhr-64, T26E3.4

Identifier: GO:0048545
Synonyms: response to steroid hormone stimulus
Parent terms: is a response to hormone; is a response to lipid
Child terms with annotated genes: cellular response to steroid hormone stimulus (2)
